CREST Syndrome
Homo sapiens, DisGeNET, curated associations

UMLS: C0206138
Class: Disease or Syndrome

Associated genes (6):
- HLA-DRB1 (major histocompatibility complex, class II, DR beta 1): score 0.31; ORPHANET; 0 papers
- CAV1 (caveolin 1): score 0.30; ORPHANET; 1 papers
- CCR6 (C-C motif chemokine receptor 6): score 0.30; ORPHANET; 1 papers
- CCN2 (cellular communication network factor 2): score 0.30; ORPHANET; 0 papers
- IRF5 (interferon regulatory factor 5): score 0.30; ORPHANET; 1 papers
- KIAA0319L (KIAA0319 like): score 0.30; ORPHANET; 1 papers
